Organism: Homo sapiens
Source: DisGeNET, all sources
Class: Finding

Score 0.1 to 0.3 (9):
- CDKN1C (cyclin dependent kinase inhibitor 1C)
- EP300 (EP300 lysine acetyltransferase)
- GPC4 (glypican 4)
- GPC3 (glypican 3)
- IGF2 (insulin like growth factor 2)
- KCNQ1 (potassium voltage-gated channel subfamily Q member 1)
- KCNQ1OT1 (KCNQ1 opposite strand/antisense transcript 1)
- H19 (H19 imprinted maternally expressed transcript)
- H19-ICR

Disease: Posterior helix pit
UMLS: C4021539
